rno-miR-122-3p
Rattus norvegicus, miRDB v6.0

Method: targets predicted by MirTarget, scored from 50 to 100; a score above 80 is most likely real

Predicted targets, score 80 to 90 (5):
Etnk1, Mtus1, Ptbp2, Srf, Ube2i

Predicted targets, score 90 to 100 (1):
- Cfap206 (cilia and flagella associated protein 206)
